Organism: Gallus gallus
Source: Gene Ontology annotations
Aspect: biological process
Evidence codes: IBA biological aspect of ancestor; IEA electronic annotation

Genes annotated directly: involved in, IEA (11):
HM13 HSP90B1 HERPUD1 TMEM129 RHBDD1 AUP1 UFD1 FAF2 LOC107050103 NPLOC4 SEL1L

Genes annotated directly: involved in, IBA (4):
BCAP29 SELENOS SPATA5L1 VCP

GO term: retrograde protein transport, ER to cytosol
The directed movement of unfolded or misfolded proteins from the endoplasmic reticulum to the cytosol through the translocon.
Identifier: GO:0030970
Synonyms: protein dislocation from ER; protein retrotranslocation, ER to cytosol; retrograde protein transport, endoplasmic reticulum to cytosol
Parent terms: is a protein transport; part of ERAD pathway
